PMC5342763-oncotarget-07-75585-s002.xlsx-Pattern 4 Down-Down-Supplementary File 1 Pattern 4 Genes Down-Regulated In LNCaP-DHT And In LNCaP-Abl Cells
Homo sapiens, Enrichr library Rummagene signatures

Study: PMC5342763
Set type: gene sets mined from supplementary tables of open-access papers
Resource: https://rummagene.com/

Labelled down (15):
AZGP1 CEL COXFA4L2 DIO3 DUSP4 FAM43A FSIP1 LCN2 MGLL PLOD2 SERPINA3 SIPA1L2 SLPI STEAP3 TNFSF10
